# decreased mean corpuscular volume

Organism: Mus musculus (genes given as human orthologs)
Source: Harmonizome dataset MPO Gene-Phenotype Associations
Set type: phenotype
Association: gene-phenotype associations from phenotyping studies of knockout mice
Measurement: association by various assays depending on phenotype

less than the average amount of space occupied by each red blood cell, calculated from the hematocrit and red cell count, in erythrocyte indices (Mammalian Phenotype Ontology, MP_0002591)

Genes (60):
- USP24 (ubiquitin specific peptidase 24)
- MIR144 (microRNA 144)
- AHSP (alpha hemoglobin stabilizing protein)
- EPB42 (erythrocyte membrane protein band 4.2)
- PPP1R15A (protein phosphatase 1 regulatory subunit 15A)
- TFRC (transferrin receptor)
- MAP2K7 (mitogen-activated protein kinase kinase 7)
- SLC11A2 (solute carrier family 11 member 2)
- SPTA1 (spectrin alpha, erythrocytic 1)
- JAK2 (Janus kinase 2)
- PIM1 (Pim-1 proto-oncogene, serine/threonine kinase)
- AP2A2 (adaptor related protein complex 2 subunit alpha 2)
- NSUN2 (NOP2/Sun RNA methyltransferase 2)
- USP21 (ubiquitin specific peptidase 21)
- TAL1 (TAL bHLH transcription factor 1, erythroid differentiation factor)
- EPB41 (erythrocyte membrane protein band 4.1)
- KIT (KIT proto-oncogene, receptor tyrosine kinase)
- HMOX1 (heme oxygenase 1)
- AP4E1 (adaptor related protein complex 4 subunit epsilon 1)
- SRSF4 (serine and arginine rich splicing factor 4)
- DBN1 (drebrin 1)
- ADD1 (adducin 1)
- TMPRSS6 (transmembrane serine protease 6)
- ADD2 (adducin 2)
- ERFE (erythroferrone)
- PPP1R15B (protein phosphatase 1 regulatory subunit 15B)
- DMTN (dematin actin binding protein)
- PRKAG1 (protein kinase AMP-activated non-catalytic subunit gamma 1)
- KCNE2 (potassium voltage-gated channel subfamily E regulatory subunit 2)
- GTPBP2 (GTP binding protein 2)
- KCNIP4 (potassium voltage-gated channel interacting protein 4)
- MINDY1 (MINDY lysine 48 deubiquitinase 1)
- ADGRF5 (adhesion G protein-coupled receptor F5)
- COL4A5 (collagen type IV alpha 5 chain)
- MIR451A (microRNA 451a)
- SLC4A1 (solute carrier family 4 member 1 (Diego blood group))
- TTC7A (tetratricopeptide repeat domain 7A)
- STEAP3 (STEAP3 metalloreductase)
- HEPH (hephaestin)
- BNIP3L (BCL2 interacting protein 3 like)
- FGG (fibrinogen gamma chain)
- IREB2 (iron responsive element binding protein 2)
- GLG1 (golgi glycoprotein 1)
- HMGB3 (high mobility group box 3)
- RNF10 (ring finger protein 10)
- EHD1 (EH domain containing 1)
- HBA1 (hemoglobin subunit alpha 1)
- JAK1 (Janus kinase 1)
- RHBDF1 (rhomboid 5 homolog 1)
- ANK1 (ankyrin 1)
- ATP4A (ATPase H+/K+ transporting subunit alpha)
- EIF2B5 (eukaryotic translation initiation factor 2B subunit epsilon)
- EXOC6 (exocyst complex component 6)
- RAB5C (RAB5C, member RAS oncogene family)
- NCKAP1L (NCK associated protein 1 like)
- TF (transferrin)
- SLC40A1 (solute carrier family 40 member 1)
- ARID4A (AT-rich interaction domain 4A)
- GRHL3 (grainyhead like transcription factor 3)
- NPRL3 (NPR3 like, GATOR1 complex subunit)

Link: http://www.informatics.jax.org/searches/Phat.cgi?id=MP:0002591
